Organism: Mus musculus
Source: Mouse Genome Informatics, Mammalian Phenotype annotations of single-gene genotypes

Genes whose perturbation gives this phenotype (15):
- Br (brachyrrhine): Br/Br PMID:9482226
- Cask (calcium/calmodulin dependent serine protein kinase): Cask<Tg(Bnlf1)1Wln>/Y PMID:8494785
- Dph1 (diphthamide biosynthesis 1): Dph1<tm2Bhr>/Dph1<tm2Bhr> PMID:24895408
- Esrp1 (epithelial splicing regulatory protein 1): Esrp1<tm1.2Rpc>/Esrp1<tm1.2Rpc> PMID:32253237
- Fgf9 (fibroblast growth factor 9): Fgf9<tm1.2Zqch>/Fgf9<tm1.2Zqch> PMID:33959039
- Golgb1 (golgin B1): Golgb1<m1Lanyu>/Golgb1<m1Lanyu> PMID:27226319; Golgb1<em8Lanyu>/Golgb1<em8Lanyu> PMID:27226319; Golgb1<em33Lanyu>/Golgb1<em33Lanyu> PMID:27226319
- Hand2 (heart and neural crest derivatives expressed 2): Hand2<tm1Cse>/Hand2<tm1Dsr> PMID:19341725
- Myh10 (myosin, heavy polypeptide 10, non-muscle): Myh10<tm3.1Rsad>/Myh10<tm3.1Rsad> PMID:24825879
- Prickle1 (prickle planar cell polarity protein 1): Prickle1<m2Ingm>/Prickle1<m2Ingm> PMID:24689077
- Sp8 (trans-acting transcription factor 8): Sp8<tm1Smb>/Sp8<tm1Smb> PMID:23872235
- Tbx1 (T-box 1): Tbx1<tm1Bld>/Tbx1<tm1Bld> PMID:26689739
- Tbx2 (T-box 2): Tbx2<tm1.1(cre)Vmc>/Tbx2<tm1.1(cre)Vmc> PMID:19769959
- Tgfbr3 (transforming growth factor, beta receptor III): Tgfbr3<tm1.1Jba>/Tgfbr3<tm1.1Jba> PMID:25382630
- Vangl2 (VANGL planar cell polarity 2): Vangl2<Lp-m1Jus>/Vangl2<Lp-m1Jus> PMID:24689077
- Zeb1 (zinc finger E-box binding homeobox 1): Zeb1<Tw>/Zeb1<Tw> PMID:10669096

Further genes annotated to more specific terms (10):
am, Pdgfc, Sim2, Tmem107, Pbx1, Bmp7, Msx1, Inpp5e, Ptch1, Ift140

Phenotype: decreased palatal shelf size
reduced size of either one or both of the palatal shelves compared to controls
Identifier: MP:0031462
Synonyms: decreased lateral palatine process size; decreased secondary palatal shelf size; reduced lateral palatine process size; reduced palatal shelf size; reduced secondary palatal shelf size; small lateral palatine process
Parent terms: is a abnormal palatal shelf size
Child terms with annotated genes: palatal shelf hypoplasia (10)
